Disease: autosomal recessive congenital ichthyosis 1
Species: Mus musculus
Database: Rat Genome Database disease ontology annotations
Description: An autosomal recessive congenital ichthyosis that is characterized by lamellar ichthyosis, ectropion, eclabium and hyperkeratosis that has material basis in homozygous or compound heterozygous mutation in the TGM1 gene on chromosome 14q11.2.
Identifier: DOID:0060656
Synonyms: ARCI1; AUTOSOMAL RECESSIVE CONGENITAL ICHTHYOSIS TYPE 1; bathing suit ichthyosis; collodion baby syndrome; collodion baby syndromes; collodion fetus
Parent terms: is a autosomal recessive congenital ichthyosis
Child terms with annotated genes: Ichthyosiform Erythroderma, Corneal Involvement, Deafness (1)
Evidence codes: IAGP association of genotype and phenotype; ISO sequence orthology

Genes annotated directly (6):
- Abca12 (ATP-binding cassette, sub-family A member 12): ISO from CTD PMID:16675967 | susceptibility, ISO PMID:12915478
- Abhd5 (abhydrolase domain containing 5): susceptibility, ISO PMID:11590543
- Alox12b (arachidonate 12-lipoxygenase, 12R type): ISO from CTD PMID:21739938
- Aloxe3 (arachidonate lipoxygenase 3): ISO from CTD PMID:21739938 | susceptibility, ISO PMID:11773004
- Tgm1 (transglutaminase 1, K polypeptide): IAGP from MouseDO; ISO from CTD; ISO from OMIM; 2 more
- Tnnt2 (troponin T2, cardiac): ISO from ClinVar PMID:21846512

Further genes annotated to more specific terms (1):
- Ap1b1 (adaptor protein complex AP-1, beta 1 subunit)
